Breast cancer stage II
Homo sapiens, Enrichr library DisGeNET

Set type: genes associated with a disease
Resource: https://www.disgenet.org

Genes (11):
BRCA1 CCL5 ERBB2 ESR1 FOSL1 IL6R MIR652 NEU1 NEURL1 PTPN2 TP53
